# dysembryoplastic neuroepithelial tumor

Organism: Rattus norvegicus
Source: Alliance of Genome Resources disease annotations
Evidence codes: IEA electronic annotation

A rare brain tumor that occurs in children and is characterized by long-standing, intractable partial complex seizures.

Associated genes (1):
- Braf (B-Raf proto-oncogene, serine/threonine kinase): implicated via orthology, IEA based on BRAF (Hsa)

Identifier: DOID:2679
Synonyms: DNET; DNT; dysembryoplastic neuroepithelial neoplasm; dysembryoplastic neuroepithelial tumour
Parent terms: is a central nervous system benign neoplasm; is a high grade glioma
